# calmodulin dependent kinase signaling pathway

Organism: Homo sapiens
Source: miEAA, miRPathDB GO Biological process mature

microRNAs (2):
- hsa-miR-582-5p
- hsa-miR-9-5p
